Organism: Homo sapiens
Source: Enrichr library GO Biological Process 2026
Set type: genes annotated to a Gene Ontology biological process
Resource: http://www.geneontology.org/

Genes (21):
UTP20, RPL37, ABT1, TSR1, KRI1, RCL1, LAS1L, MDN1, NOP9, TEX10, NOL9, BMS1, PELP1, SENP3, RPS21, WDR18, RRS1, TBL3, SDE2, RPP40, NOP14

Gene set: Endonucleolytic Clvg of Tricistronic rRNA Trans (GO:0000479)
